RNA phosphodiester bond hydrolysis (GO:0090501)
Homo sapiens, miEAA, GO Annotations indirect mature

microRNAs (82):
- hsa-let-7a-5p
- hsa-let-7b-5p
- hsa-let-7c-5p
- hsa-let-7d-5p
- hsa-miR-101-3p
- hsa-miR-103a-3p
- hsa-miR-106a-3p
- hsa-miR-107
- hsa-miR-1184
- hsa-miR-1263
- hsa-miR-130a-3p
- hsa-miR-130b-3p
- hsa-miR-1468-3p
- hsa-miR-148a-3p
- hsa-miR-148b-3p
- hsa-miR-152-3p
- hsa-miR-154-5p
- hsa-miR-15a-5p
- hsa-miR-15b-5p
- hsa-miR-16-5p
- hsa-miR-18a-5p
- hsa-miR-192-5p
- hsa-miR-195-5p
- hsa-miR-19a-3p
- hsa-miR-19b-3p
- hsa-miR-200a-3p
- hsa-miR-21-5p
- hsa-miR-215-5p
- hsa-miR-218-5p
- hsa-miR-221-3p
- hsa-miR-222-3p
- hsa-miR-26b-5p
- hsa-miR-296-3p
- hsa-miR-29a-3p
- hsa-miR-29c-3p
- hsa-miR-301a-3p
- hsa-miR-301b-3p
- hsa-miR-31-3p
- hsa-miR-3194-5p
- hsa-miR-335-5p
- hsa-miR-3606-3p
- hsa-miR-3613-3p
- hsa-miR-3666
- hsa-miR-374a-5p
- hsa-miR-376a-5p
- hsa-miR-377-5p
- hsa-miR-382-5p
- hsa-miR-3922-5p
- hsa-miR-3928-3p
- hsa-miR-425-5p
- hsa-miR-4282
- hsa-miR-4295
- hsa-miR-454-3p
- hsa-miR-4676-5p
- hsa-miR-4705
- hsa-miR-4753-5p
- hsa-miR-497-5p
- hsa-miR-498-5p
- hsa-miR-5008-3p
- hsa-miR-513a-3p
- hsa-miR-513c-3p
- hsa-miR-519a-3p
- hsa-miR-519b-3p
- hsa-miR-519c-3p
- hsa-miR-548aj-5p
- hsa-miR-548aw
- hsa-miR-548f-5p
- hsa-miR-548g-5p
- hsa-miR-548x-5p
- hsa-miR-5701
- hsa-miR-575
- hsa-miR-581
- hsa-miR-582-5p
- hsa-miR-586
- hsa-miR-6737-3p
- hsa-miR-6800-5p
- hsa-miR-6858-3p
- hsa-miR-6889-3p
- hsa-miR-7157-3p
- hsa-miR-8069
- hsa-miR-9-5p
- hsa-miR-98-5p
